Thomsen disease
Xenopus tropicalis, Alliance of Genome Resources disease annotations

A myotonia congenita that is characterized by muscle stiffness and an inability of the muscle to relax after voluntary contraction and that has material basis in heterozygous mutation in the gene encoding skeletal muscle chloride channel-1 (CLCN1) on chromosome 7q34.

Identifier: DOID:0081336
Synonyms: congenital myotonia, autosomal dominant form; generalized myotonia of Thomsen; Myotonia Congenita, Autosomal Dominant; THD; Thomsen's Disease; Thomsen Generalized Myotonia
Parent terms: is a autosomal dominant disease; is a myotonia congenita
Evidence codes: IEA electronic annotation

Associated genes (1):
- clcn1 (chloride channel, voltage-sensitive 1): implicated via orthology, IEA based on CLCN1 (Hsa)
